Nlgn2
Mus musculus, miEAA, miRTarBase mature

microRNAs (4):
mmu-miR-1192, mmu-miR-495-3p, mmu-miR-7b-5p, mmu-miR-324-3p
